# cryptococcosis

Organism: Rattus norvegicus
Source: Alliance of Genome Resources disease annotations
Evidence codes: IEP expression pattern

An opportunistic mycosis that results in fungal infection and has material basis in Cryptococcus neoformans or Cryptococcus gattii.

Associated genes (1):
- Chia (chitinase, acidic): marker, IEP PMID:18482441

Further genes annotated to more specific terms (3):
- Cd274 (CD274 molecule)
- Mbl2 (mannose binding lectin 2)
- Pdcd1 (programmed cell death 1)

Identifier: DOID:12053
Synonyms: Busse-Buschke's disease; cryptococcal infection; cryptococcoses; European cryptococcosis; torula; Toruloses
Parent terms: is a fungal infectious disease; is a opportunistic mycosis
Child terms with annotated genes: cryptococcal meningitis (3)
